# widening

Organism: Homo sapiens
Source: Harmonizome dataset GeneRIF Biological Term Annotations
Set type: biological term
Association: gene-biological term associations from literature-supported statements describing functions of genes
Measurement: association by literature curation

Genes (8):
AGO2, TLR4, PSEN1, GSK3B, HIF1A, SPR, TOP1, IGF2R
